smoothened signaling pathway involved in dorsal/ventral neural tube patterning
Homo sapiens, Harmonizome dataset GO Biological Process Annotations

The series of molecular signals generated as a consequence of activation of the transmembrane protein Smoothened contributing to the dorsal/ventral pattern of the neural tube. (Gene Ontology, GO_0060831)

Link: http://amigo.geneontology.org/amigo/term/GO:0060831
Set type: biological process
Association: gene-biological process associations from curated gene annotations
Measurement: association by literature curation

Genes (7):
GLI2, GLI3, IFT122, PTCH1, TBC1D32, TULP3, WDR19
